# Neural cells, Hair

Organism: Mus musculus
Source: singleCellBase
Tissue: Hair

Markers, PMID 30078710 (4):
Kcnc3, Nefl, Scn4b, Tubb3

Markers, PMID 30078710 (1):
Grm8

Markers, PMID 30078710 (4):
Th, Gata3, Prph, Mafb

Markers, PMID 30078710 (1):
- Ngfr (nerve growth factor receptor (TNFR superfamily, member 16))

Subtypes: Spiral ganglion neurons type i; Spiral ganglion neurons type IA; Spiral ganglion neurons type ii
Papers: Hair Cell Mechanotransduction Regulates Spontaneous Activity and Spiral Ganglion Subtype Specification in the Auditory System
